Organism: Saccharomyces cerevisiae S288C
Source: Saccharomyces Genome Database phenotype annotations

Genes whose perturbation gives this phenotype (50):
- AIM21 (Aim21p): null, large-scale survey PMID:17164236
- ARG4 (argininosuccinate lyase ARG4): null, large-scale survey PMID:17164236
- BCK1 (mitogen-activated protein kinase kinase kinase BCK1): null, large-scale survey PMID:17164236
- CBP1 (Cbp1p): null, large-scale survey PMID:17164236
- CLA4 (serine/threonine protein kinase CLA4): null, large-scale survey PMID:17164236
- COR1 (ubiquinol--cytochrome-c reductase subunit COR1): null, large-scale survey PMID:17164236
- COX11 (Cox11p): null, large-scale survey PMID:17164236
- DAL5 (allantoate permease): null, large-scale survey PMID:17164236
- ECM33 (Ecm33p): null, large-scale survey PMID:17164236
- EOS1 (Eos1p): null, large-scale survey PMID:17164236
- ERG6 (sterol 24-C-methyltransferase): null, large-scale survey PMID:17164236
- FSF1 (Fsf1p): null, large-scale survey PMID:17164236
- FUI1 (uridine permease): null, large-scale survey PMID:17164236
- FUR4 (uracil permease): null, large-scale survey PMID:17164236
- FYV6 (Fyv6p): null, large-scale survey PMID:17164236
- GCV3 (glycine decarboxylase subunit H): null, large-scale survey PMID:17164236
- GLY1 (threonine aldolase GLY1): null, large-scale survey PMID:17164236
- ISA1 (Fe-binding Fe/S cluster assembly protein ISA1): null, large-scale survey PMID:17164236
- ISA2 (Isa2p): null, large-scale survey PMID:17164236
- LOC1 (Loc1p): null, large-scale survey PMID:17164236
- MET18 (Met18p): null, large-scale survey PMID:17164236
- MKK1 (mitogen-activated protein kinase kinase MKK1): null, large-scale survey PMID:17164236
- MRP21 (mitochondrial 37S ribosomal protein bS21m MRP21): null, large-scale survey PMID:17164236
- MRP51 (mitochondrial 37S ribosomal protein bS1m MRP51): null, large-scale survey PMID:17164236
- MRPL10 (mitochondrial 54S ribosomal protein uL15m MRPL10): null, large-scale survey PMID:17164236
- MRPL40 (mitochondrial 54S ribosomal protein uL24m MRPL40): null, large-scale survey PMID:17164236
- MSD1 (aspartate--tRNA ligase MSD1): null, large-scale survey PMID:17164236
- NAM2 (leucine--tRNA ligase NAM2): null, large-scale survey PMID:17164236
- PCP1 (rhomboid protease PCP1): null, large-scale survey PMID:17164236
- PET122 (Pet122p): null, large-scale survey PMID:17164236
- PGD1 (Pgd1p): null, large-scale survey PMID:17164236
- PKC1 (protein kinase C): null, large-scale survey PMID:17164236
- PPT1 (protein serine/threonine phosphatase): null, large-scale survey PMID:17164236
- PRO1 (glutamate 5-kinase): null, large-scale survey PMID:17164236
- RPL16A (60S ribosomal protein uL13 RPL16A): null, large-scale survey PMID:17164236
- RPL2A (60S ribosomal protein uL2 RPL2A): null, large-scale survey PMID:17164236
- RPO41 (DNA-directed RNA polymerase): null, large-scale survey PMID:17164236
- SLT2 (mitogen-activated serine/threonine-protein kinase SLT2): null, large-scale survey PMID:17164236
- SPT20 (Spt20p): null, large-scale survey PMID:17164236
- SUV3 (ATP-dependent RNA helicase SUV3): null, large-scale survey PMID:17164236
- SYG1 (Syg1p): null, large-scale survey PMID:17164236
- THP1 (Thp1p): null, large-scale survey PMID:17164236
- TRK1 (Trk1p): null, large-scale survey PMID:17164236
- VPH2 (Vph2p): null, large-scale survey PMID:17164236
- VPS36 (ESCRT-II subunit protein VPS36): null, large-scale survey PMID:17164236
- XRN1 (chromatin-binding exonuclease XRN1): null, large-scale survey PMID:17164236
- YBL044W (uncharacterized protein): null, large-scale survey PMID:17164236
- YBL094C: null, large-scale survey PMID:17164236
- YBL100C: null, large-scale survey PMID:17164236
- YJL028W (uncharacterized protein): null, large-scale survey PMID:17164236

Phenotype: resistance to chemicals: decreased (farnesol)
Parent terms: is a resistance to chemicals: decreased
